CPD
Homo sapiens, miEAA, miRTarBase mature

microRNAs (6):
- hsa-miR-155-5p
- hsa-miR-196a-5p
- hsa-miR-19b-3p
- hsa-miR-214-3p
- hsa-miR-320a-3p
- hsa-miR-432-5p
